Regulator (lncRNA or gene): CISAL (long independently transcribed non-coding RNA 1011)
Species: Homo sapiens
Database: LncTarD

Negatively regulated targets (2):
- GABPA (GA binding protein transcription factor subunit alpha): Tongue squamous cell carcinoma, mitochondrial fission(-);apoptosis process(-);chemosensitivity(-); PMID 32000125
- BRCA1 (BRCA1 DNA repair associated): Tongue squamous cell carcinoma, mitochondrial fission(-);apoptosis process(-);chemosensitivity(-); PMID 32000125
